# aroclor 1260

Organism: Homo sapiens
Source: Harmonizome dataset CTD Gene-Chemical Interactions
Set type: chemical
Association: gene-chemical associations by manual literature curation
Measurement: association by literature curation

Genes (11):
GAD2, PPARA, IL6, SLC18A2, NR1I3, TH, GAD1, NR1I2, AR, SLC6A3, AHR

Link: http://ctdbase.org/detail.go?type=chem&acc=C026987
